Organism: Homo sapiens
Source: miRecords validated targets

Validated targets (2):
- GCA (grancalcin): PMID 19440384
- PEX7 (peroxisomal biogenesis factor 7): PMID 19440384

microRNA: hsa-miR-489
